SOSS complex
Homo sapiens, Gene Ontology annotations

A protein complex that functions downstream of the MRN complex to promote DNA repair and the G2/M checkpoint. The SOSS complex associates with single-stranded DNA at DNA lesions and is composed of SOSS-B (SOSS-B1/OBFC2B or SOSS-B2/OBFC2A), SOSS-A/INTS3 and SOSS-C/C9orf80.

Identifier: GO:0070876
Parent terms: is a nuclear protein-containing complex
Aspect: cellular component
Evidence codes: IBA biological aspect of ancestor; IDA direct assay; IEA electronic annotation; IPI physical interaction

Genes annotated directly (4):
- NABP1 (nucleic acid binding protein 1): part of, IDA PMID:18449195; IDA PMID:19683501; IPI PMID:19683501; IBA; 1 more
- NABP2 (nucleic acid binding protein 2): part of, IDA PMID:18449195; IDA PMID:19683501; IPI PMID:24630995; IBA; 1 more
- INTS3 (integrator complex subunit 3): part of, IDA PMID:18449195; IDA PMID:19683501; IPI PMID:19683501; IPI PMID:24630995
- INIP (INTS3 and NABP interacting protein): part of, IDA PMID:18449195; IDA PMID:19683501; IPI PMID:19683501; IPI PMID:24630995; 2 more
